pyrroline-5-carboxylate reductase activity
Canis lupus familiaris, Gene Ontology annotations

Catalysis of the reaction: L-proline + NADP+ = 1-pyrroline-5-carboxylate + NADPH + H+.

Identifier: GO:0004735
Parent terms: is a oxidoreductase activity, acting on the CH-NH group of donors, NAD or NADP as acceptor
Aspect: molecular function
Evidence codes: IBA biological aspect of ancestor; IEA electronic annotation

Genes annotated directly (4):
- PYCR3 (pyrroline-5-carboxylate reductase 3): enables, IEA; IBA
- NOXRED1 (NADP dependent oxidoreductase domain containing 1): enables, IBA; IEA
- PYCR1 (pyrroline-5-carboxylate reductase 1): enables, IEA
- PYCR2 (pyrroline-5-carboxylate reductase 2): enables, IEA
